Phenotype: nurse cell fusome
Species: Drosophila melanogaster
Database: FlyBase phenotype annotations (phenotypic class, or the anatomical structure affected)
Description: A tube-shaped gelatinous mass that extends through each ring canal formed during the cycle of cyst cell divisions.
Identifier: FBbt:00004884
Parent terms: is a female fusome; part of nurse cell

Genes whose perturbation gives this phenotype (14):
- bam (bag of marbles): bam<Δ86> PMID:19237687
- baz (bazooka): baz<unspecified> (germline clone) PMID:11734648
- bru1 (bruno 1): bru1<WH> PMID:11309853; bru1<QB> PMID:11309853
- Btk (Bruton tyrosine kinase): Btk<k00206> (germline clone) PMID:15979065
- CSN5 (COP9 signalosome subunit 5): CSN5<N> (germline clone) PMID:12737805
- Cul5 (Cullin 5): Cul5<EY21463> PMID:20140218
- CycA (Cyclin A): CycA<Δ.Tag:HA> PMID:10644410
- eff (effete): eff<RK1859> PMID:10644410; eff<8> PMID:10644410
- kel (kelch): kel<DE1> PMID:15979065
- Khc (Kinesin heavy chain): Khc<27> (germline clone) PMID:16887820
- Lis-1 (Lissencephaly-1): Lis-1<G10.14> PMID:10498683
- ovo (ovo): ovo<D1rv23> PMID:10525184
- Src64B (Src oncogene at 64B): Src64B<Δ17> PMID:15979065
- zpg (zero population growth): zpg<unspecified> PMID:14660550
